Organism: Homo sapiens
Source: Harmonizome dataset Reactome Pathways 2024
Set type: pathway
Association: protein-pathway associations from curated pathways
Measurement: association by literature curation

Genes (8):
CD36, CYBA, CYBB, ITGAV, ITGB5, NCF1, NCF2, NCF4

Gene set: Cross-presentation of particulate exogenous antigens (phagosomes)
Link: https://reactome.org/PathwayBrowser/#/R-HSA-1236973
